Organism: Homo sapiens
Source: DISEASES (Jensen lab), knowledge channel; confidence from 1 to 5

Genes annotated directly (1):
- NR0B1 (nuclear receptor subfamily 0 group B member 1): confidence 5, MedlinePlus

Further genes annotated to more specific terms (19):
- AIP (AHR interacting HSP90 co-chaperone)
- APC (APC regulator of Wnt signaling pathway)
- ARMC5 (armadillo repeat containing 5)
- BSND (barttin CLCNK type accessory subunit beta)
- CLCNKA (chloride voltage-gated channel Ka)
- CLCNKB (chloride voltage-gated channel Kb)
- FH (fumarate hydratase)
- GNAS (GNAS complex locus)
- KCNJ1 (potassium inwardly rectifying channel subfamily J member 1)
- KDM1A (lysine demethylase 1A)
- MAGED2 (MAGE family member D2)
- MC2R (melanocortin 2 receptor)
- MEN1 (menin 1)
- PDE11A (phosphodiesterase 11A)
- PDE8B (phosphodiesterase 8B)
- PRKACA (protein kinase cAMP-activated catalytic subunit alpha)
- PRKAR1A (protein kinase cAMP-dependent type I regulatory subunit alpha)
- SLC12A1 (solute carrier family 12 member 1)
- USP8 (ubiquitin specific peptidase 8)

Term: adrenal cortex disease
An adrenal gland disease that is located in the adrenal cortex.
Identifier: DOID:3952
Synonyms: adrenal cortex diseases
Parent terms: is a adrenal gland disease
Child terms with annotated genes: adrenal cortical hypofunction (1); adrenal gland hyperfunction (19)
